mir-24
Homo sapiens, miEAA, miRBase Family precursor

microRNAs (2):
- hsa-mir-24-1
- hsa-mir-24-2
